Gene set: Thymus (part 2 of 2)
Species: Homo sapiens
Database: Enrichr library Jensen TISSUES
Set type: genes or proteins expressed in a tissue or cell type
Resource: http://tissues.jensenlab.org/

Genes, continued:
AP1M1, NUDT5, SP110, MFN2, INO80B, TFDP2, CPE, HEXA, RTBDN, RAB1A, ZSCAN29, RBMX, NFYC, PITHD1, DKC1, LUC7L, DDX50, NAA20, OCIAD1, CLIP3, PWP1, RETREG3, MAGEH1, TRAPPC2, RMDN2,
GMFG, FSTL5, NCOA4, GABBR1, CD9, SUMF2, PDSS1, RFTN1, FBH1, RPN1, ICAM3, PLA2G2C, DIDO1, ANAPC11, CFD, TTC14, DPY19L4, TRIM27, HDAC3, THY1, PTPN11, LSG1, NUMB, RNF130, LENG8,
EIF2B2, SUMO3, PTPRF, SRP14, STARD3NL, ACAD9, AP1B1, NLRX1, RSPH10B2, PNPLA8, PLD2, RAD52, USP10, SPOP, SOD1, OR52K1, AKTIP, STEEP1, RPL23, FMOD, FLNA, DUSP11, HLA-DRA, LHFPL2, SDHAF1,
KLHDC4, RBM6, MS4A1, MRPL20, WNK1, MCM6, XRN2, GBE1, GTF2F1, BAZ2A, TEX35, RANBP6, EEF1A1, IPO5, COPS7A, PRRC2B, RPL35, TCP10L2, EDIL3, CYSLTR2, CEP19, RPL36A, TUBB3, DVL1, PDIA5,
GALNTL6, ANXA11, PRMT5, SPIN1, TACC1, IGFBP4, ZNF546, ARID4B, PRMT1, CAMK4, SUMO1, SLC25A22, LRP1, SLC35E2A, TUFM, KIF13A, U2AF1, PLOD3, FXR1, IMMT, ZFYVE27, CIDEB, CSMD3, LGMN, POM121,
LGALS3BP, TKT, GBP4, LRRC4C, CYB561A3, DCN, CRLF3, CCNY, SPSB3, RPLP2, KCMF1, ASAP2, CLTRN, CRISPLD2, CDKN1B, TBC1D22B, PPIL4, SNAP29, TRIM29, SLC2A3, CHCT1, NARF, GON7, KMT5C, ZBED5,
COL1A2, RPL31, ZAP70, PLAC8, LAMB4, CMPK2, NR2C2, SERINC3, TK1, DDR1, TAPBP, ALDH5A1, SPTLC1, C6orf62, GIGYF2, BBS2, ACSF2, RPL26L1, DYDC2, CD96, MBD3, OTOG, PCCB, LYRM1, PSMB10,
BTAF1, UQCC1, NSA2, SEC61A1, TP53INP1, ERCC3, ID3, CD3G, MMP2, CENPS-CORT, ATXN10, RBM10, TMX2, LYZ, METTL21A, RTRAF, GALNTL5, MAP2K5, GTF2H5, ADA2, PRKACA, MBD2, IL6ST, RGS6, RO60,
ADIPOQ, C5orf52, DCK, DGKA, CELF2, CIMIP2C, NELFA, TMEM18, CD164, GBP2, INKA1, BLMH, EGFL8, AKT1, GOLGA3, LRRIQ1, SRRD, CIAO2B, PPP1CB, SPATA16, MAGI3, PJVK, SLC25A20, IREB2, CENPV,
SMAP2, ARPC1A, SLBP, CBR1, SLC33A1, AKR1C3, KIF20A, ZGRF1, BROX, NIPA2, HMGA1, C1orf35, GOT1, MMS19, TIMM8B, KIFC3, RDH11, SAFB, DDIT4, NAT16, SLAMF1, TMEM183A, PTBP3, MAB21L4, ADORA2A,
APRT, ERF, AGPAT1, CMTM7, CHAC2, RMND5A, SMARCAL1, HNRNPA0, PAFAH2, MSL3, NREP, PFDN6, CDCA8, CLEC2D, FERD3L, DYSF, SANBR, GTF3C4, SH3GL1, CD27, MATR3, DDX17, SLC7A6, FKRP, ABCG1,
NUP43, RPL38, CUEDC2, TRIP6, IL4I1, PRSS8, RPRD2, C1D, FRMD1, AEBP2, C3, PNMA1, TALDO1, RPL3, CRTC3, MTCH1, GRN, STK32B, PCMT1, PRADC1, WIPF1, FUS, SF3B6, DOHH, ADAMTS19,
YBX1, USP14, RNF7, PRKCSH, IL10RB, NUTF2, RASA1, EVL, PMPCB, CD8A, TRIAP1, FHL2, GSE1, SUPT6H, LMNA, RPN2, TMEM14B, ACSS2, GPS1, PNPLA6, CTSD, SEC13, FEN1, SAA1, SEPTIN1,
PTP4A1, G3BP2, SPRYD3, TRMT2A, PYCR1, CFAP45, CYTH4, CYFIP1, COPE, EXOSC8, DDB2, LONP1, ITPK1, ARHGEF10, C1QBP, ANKZF1, CCDC18, NFATC2IP, OCSTAMP, IMP3, SPARCL1, REX1BD, RAG2, HNRNPH3, TCF7,
PTPN6, CD52, MED10, GNPDA1, SELENOW, SEH1L, MIB2, GAPDH, LYSMD4, ACOT8, MFRP, APOD, SELL, TSPYL5, RPS29, RBIS, ALDH1A1, DYNLRB1, PLIN3, MRPL22, ZNF148, RNF115, SETD1B, CNGB3, EXOSC9,
TXNRD1, RAB3GAP1, EIF1AX, AP1G2, APEH, PER3, LRR1, MRPS11, ECM2, RPF2, MISP, DHRS4, M6PR, LRRC7, BECN1, TEPSIN, XPO7, EIF2AK4, ZNF512, ATP6V1D, PMP22, G3BP1, MELK, ASIC4, RBM3,
RER1, MORF4L2, TYROBP, UPK3B, SLC35A2, CSNK2A1, RHOB, HIF1A, SYVN1, COMMD9, MAD2L1, RCOR2, DICER1, EIF3C, ERGIC3, JUND, MICB, PAICS, PRCP, MYL6, WDR83, ZNF496, TBCB, PPIB, CCDC157,
FXYD6, ENOPH1, RBMS1, CD8B, RBM8A, TRA2B, SLC9A9, ETV7, RPL10, HEBP2, ATP11B, PSME3, CNN2, HLA-B, PPP1R11, PDCD4, OSTF1, C1orf159, NT5C1B, H1-2, CTDNEP1, POLR2H, BAG3, SLC7A6OS, ZC4H2,
RAB13, FAH, CCDC71, ADH4, TANK, PDCD6, LRRCC1, TMEM92, SNN, R3HCC1, POLA2, RPS11, RCSD1, ST3GAL5, SOCS3, ARHGAP15, ID1, COL18A1, CD1E, CD3D, IGFBP2, KLC2, ZC3H11A, RBM38, LETM1,
SUSD6, FOXA3, CYTH1, CPN2, CYC1, ATP5PD, TBC1D5, NAB2, TRIM28, PCDH10, RGS5, PSMA7, COX17, RBM39, POLR2L, LIMS1, FAM111B, NOL9, UTP14C, ATP6V0B, RASGRP1, ELAC2, BIN1, UBE2Q2, GYPC,
UBE2Q1, PLXDC1, EXOC3, ITGAL, ATP5F1D, CTSH, HELQ, FSTL1, MVP, ZSCAN18, PRR7, MRPL12, FABP4, STXBP2, POLG, SEC61B, MKI67, NR2C1, CWC22, RPS3, LZIC, ZNF721, NOL4L, DDX24, CCNB2,
SUDS3, OSBPL8, EIF2S3B, TFDP1, NPHP3, DNM1L, DAP3, ANKRD44, ASS1, PUF60, LSM5, TRIM7, DHX30, MYDGF, IP6K2, ETFB, UQCR10, SNRPD1, STOX1, SCYL2, SLC7A8, CYCS, PWP2, LAP3, NFAM1,
GRIPAP1, RIBC1, ZFR, NKAP, RORC, MAP4, FN1, IRF7, TOM1, LETMD1, SQSTM1, GABARAPL2, GALNT7, ZNF547, SLC46A2, SLC37A3, LY75-CD302, FARSB, RAB3GAP2, WDR73, UBE2L3, CAPZB, ITM2B, UBE2E2, LAPTM5,
RPAIN, ARL13A, ADCK5, GAS7, LRRC41, REG3G, EZH2, SYK, MAP3K11, PRDM4, HDHD5, DHRS3, CDC40, COPS5, PRSS23, MX2, TACC3, GLI3, SRSF3, FBXO34, ATF4, PPP2R1A, CHORDC1, RPS19BP1, GTF2E2,
CLUH, SLC30A8, NAA10, SNRPF, FLII, ARHGAP25, ZNF266, TMEM128, SNAP23, NDUFA1, MCM2, PAK4, MT4, MRPL37, DAGLB, THAP4, ARFIP2, SEC31B, ZFP69, AKR1E2, MAD2L2, NOSIP, ZNF24, PRDX5, PDLIM2,
CYRIB, ATP2C1, TIMM10B, EWSR1, MOAP1, NXPE1, NAE1, LTBR, ZNF565, EIF3D, CISD1, TRPT1, TIMELESS, TPMT, KAT2A, SEPTIN11, ZNF624, TRAF2, ZNF274, MOB4, PIWIL4, CALCOCO2, MPC1, CAVIN1, TET2,
CDH3, IL23A, PCLAF, RGS22, NUP62, IRX3, NDUFAF5, TIRAP, SDHB, EGFLAM, CARHSP1, RSPH4A, ZNF672, COL15A1, CREB3L2, ACTR1B, RTN3, AQP3, ARPP21, P2RY8, FBXO21, RPL18A, PSMB3, ZFAND4, AHCYL1,
PLAUR, ENOSF1, RAP1GDS1, PLEK2, BCAT2, DCAF4L1, EEF1B2, TSPAN13, TNRC6B, PEBP1, TLCD3B, DAG1, SAMD11, H3-3B, RPL35A, DCBLD1, COMMD4, NUP88, CBX5, APOL3, LIPE, JMJD4, PFAS, POMT1, ATG16L1,
HNRNPA1, AS3MT, PBRM1, RAB23, LIMK2, ZFAND5, ZNF687, WNK4, RAB35, RPLP1, SNRNP25, UBE2M, PIN1, RBM42, ARF3, JPT1, ZNF692, COX6A1, LMNB1, KRT5, TSPO, SHFL, CCDC120, PRRX2, SSBP1,
CENPM, PTBP1, ORAI3, DHX36, FSCB, CHRNA3, NXN, ATRNL1, NR1H2, RFTN2, PRELID1, KAT7, INTS10, CORO7-PAM16, PMPCA, BLTP2, TSEN34, RPL27, EMC3, IGSF9, DNAJC15, HEXIM1, KRI1, NLGN1, MUTYH,
EAF1, TIGD7, MAP3K12, FAU, AP2M1, XPNPEP1, CRIPTO, CAPS2, NDUFB3, ZNF607, NDUFA7, PITPNC1, GABRR2, SSR4, ACAD11, GANAB, EIF4A2, PSME2, AAAS, KRTAP3-2, ZNF444, CNN3, YIPF3, ARHGAP33, RING1,
RPS4Y1, KLF14, CEP85L, TWF2, MDM2, RASEF, ZBED1, CRYAB, ODF2, B2M, FYB1, BIVM, TOR1AIP1, PLA2G15, AIMP1, TRAT1, MRPS23, CAMTA1, ATF3, AP2S1, CORO1A, PRKRA, SMARCA5, CD46, PPP1R8,
UTP6, MARF1, NDUFAF3, NUMBL, MOV10, IKZF1, MRPL50, TOX, PPIG, NPLOC4, MORF4L1, UBXN4, KLHDC2, WARS1, APOE, PSMD2, QNG1, IRAK1, LTBP3, CTNNBL1, TNS1, MSRB1, SUPT5H, TMEM130, CD247,
OFD1, ZNF410, RAB11B, PIM2, HBP1, ATOH8, SLC8B1, RPS27A, CLPP, RBM22, PTK7, XKR8, PGGHG, TET3, XPNPEP3, FLYWCH2, YWHAZ, RAB2B, ABHD14B, DTD2, C5orf15, CCT3, DNTTIP1, NARS1, HLA-DQA2,
ZMIZ1, DSCR4, ESRRA, IMP4, METTL3, ARPC2, SLC25A11, ROCK1, EIF2S1, CNOT8, TMED1, GPATCH3, C1orf56, ABHD8, NPC2, GET4, TRMT1, YLPM1, CSNK1A1, PPP4R3A, CBX6, MAP2K2, MRPS5, EPAS1, SMARCA4,
NYAP2, IL32, SP3, MBD4, APP, NDUFB7, GPR132, ZBTB18, BARD1, HNRNPUL2, PKIG, MCM4, HSP90AA1, HEXB, CCR9, PGM2, USP47, RABGGTA, CSF1R, USP33, TBC1D8B, FASTKD4, GINS2, MLEC, HFE,
TBC1D10A, SRP9, MTHFD1, TRAF3IP3, ARF5, FAM174A, IDNK, CPSF7, CCNA2, ACAD8, MID1IP1, BRMS1L, GSTK1, FOXRED1, STAT5A, EFR3A, ZGPAT, ACP2, LCK, JSRP1, CALU, BUB3, ALDOA, C14orf39, NDUFA10,
TBC1D15, AEBP1, GNG5, F8A2, CHID1, HEBP1, USP39, KHDRBS1, CASP8, ABCB7, KCNT2, BASP1, TMEM50B, PAX1, TOMM7, PPP4C, EHD2, C12orf57, PGD, ZNF227, STK26, SLC7A5, EIF3G, WIPI2, CCAR1,
ECE1, GABARAP, DDX56, NUP153, UBXN1, IGFBP5, PEA15, ICE1, SNRPD3, PGBD2, GDPD2, OAZ2, SPATS2L, OXA1L, PRPF19, GSTZ1, GSN, PLEKHJ1, RPS14, PPME1, CAPN10, TOP2B, TSPYL1, DOCK11, OR4N4,
SLC29A1, PRRC2A, SEMA4D, TCF7L1, CARM1, ATOSA, RPS27L, CYFIP2, TMPO, MYO9B, C21orf58, LRP11, DGCR2, DDX5, PRDM11, APLP2, CD6, RHBDD1, PA2G4, LAS1L, SHARPIN, MYG1, UQCRB, HMGN4, PIP4K2A,
MND1, RGL1, RAB4BP, BLOC1S1, RABGAP1, CSRNP1, ZNF706, ITPRID2, SPEN, ATP1B3, FAM222B, ITGA5, RNASE1, PSTK, SRSF5, CREG1, SH2B2, G0S2, UBR1, NOP10, ZFP36, FAT4, GABPB2, MYD88, RAB7A,
ZDHHC8, PUS7, PLPP7, CCS, MITF, PPP2R5D, TRPV6, COLGALT1, ABCD3, NSD2, RALB, NDUFB6, DNAJA3, RPS18, H2BC21, ENPP2, KIAA0930, SAP30BP, MBD1, MRPL14, TM9SF3, ARPC4, SQOR, CDH1, COG6,
CCL21, GALC, CD2BP2, DOCK2, ENY2, ACTR3, BIRC6, MEA1, SS18L2, ENTPD6, SIPA1L2, SLC25A44, COL6A1, DCTN1, CDK5RAP3, PPP2CA, PLPP3, RUFY1, UNG, ZMYND11, CD1C, TMPRSS15, H4C3, PRICKLE2, UBC,
CDC37, TXNIP, CPT1A, CDKN1A, NCBP2, ISLR, TUBB, COPS9, DDX59, TMEM25, MLF2, LSM1, ELN, GKAP1, ATP6V0E1, GNPTAB, CD1B, SSR1, BHLHE40, ITGAV, C22orf39, NUDT1, POFUT3, CHCHD3, TAF7,
AUTS2, PTCHD3, TSSK3, VDAC3, RALGDS, MICAL2, SRGN, CKAP4, UBE2F, MCUB, CDIPT, FYN, TIMMDC1, GRAMD2A, GOLGA7, ERP44, ZNF594, NAA60, DDX11, PTMA, DAPK1, TMED10, ZNF680, MYRF, INPP5E,
ETS2, PGRMC2, SPIDR, HACD2, IPO9, YJU2B, PITRM1, FAM174C, METTL26, HLA-DRB1, FAM3D, RERG, UCMA, TMEM222, CST3, DUT, INSIG1, MRPL40, ARFGEF3, MCAM, PABPC4, COG4, SH3BP5L, TMEM214, TOR3A,
LTA4H, GLRX2, PHF10, SRP72, TMBIM1, CLCN7, ZUP1, RPL10A, PRKCI, TMEM44, PRTFDC1, CFAP20, HAUS4, SEC11A, AK5, GNL3, NFE2L2, FAAP20, GIMAP6, DDX54, WDR17, RNF44, PPHLN1, DUSP26, LMOD3,
PHB2, GZMK, SNX17, KCNAB2, KIF18B, PRP4K, PRDX2, NSL1, ATG4D, ALB, ELMOD3, GLB1, SUPT4H1, DNM2, ARL6IP1, S100A14, ARSG, MAP10, ANKFY1, LRIG1, TM9SF2, DHRS7, PIGT, EHD1, CMTM6,
TCP1, RAD9A, COPS8, PTGES3, GORASP2, TDG, RGS19, ZSCAN22, USP7, PSAP, RETREG2, SLPI, CDRT15, TEX2, DNMT1, HLA-A, TCIRG1, GSTO1, ZFAND6, STRA13, MSL2, PRICKLE4, RWDD1, MCM5, CHLSN,
ASAP3, DDOST, DCTN2, SPATA31G1, POLR2G, HCFC1, ATP5MF, CSTF3, RNH1, NBL1, GATD3, GMFB, SLC38A11, JAG2, RPL32, BLCAP, RPS27, SET, FAM117A, NEK7, EGR4, ABHD3, C14orf93, TOB1, IL10RA,
LIPM, PPIA, TUT1, CLEC18C, ABTB1, GM2A, PAM16, RNF31, DGKZ, ADAMTS15, NMB, GBP1, IKBKE, PRCC, CAPG, TRIB2, RAG1, EIF4G2, PDCL3, GNG5B, RTL6, ZMYM6, SETDB1, PTRHD1, LAMP3,
PYM1, ACYP2, FASTK, CCNG2, TRIM44, PRSS16, ZFP36L1, CIMIP2A, IGF2, SRPK3, SRSF4, SEPTIN6, EZH1, ANKRD35, EFCAB14, ACLY, PNRC1, PPP6C, CDC42SE2, SRRT, TMT1A, SMARCD1, MGP, DDX46, PGAM4,
USP22, ITPRIP, H2AZ2, DHPS, ARMCX6, PPP2R5C, ROBO4, TCTN3, OGFR, YY1, H3-5, DYNC1LI2, NUBPL, UFM1, TMEM115, TAF15, CAP1, DDX42, SHC1, CACNA1C, ARRDC2, ALOX5AP, RCC1, LSP1, ARMC5,
IQGAP3, SPOCK2, SNF8, PNKD, SYT13, RHOA, ARAF, SLC4A1AP, SFXN5, TERT, CD109, PINK1, QKI, RBM17, AGR3, ZWINT, TIPE3, FAM111A, LEPROT, GLRX5, TECRL, GMCL1, CFAP410, PRPF3, RRBP1,
HEATR5A, PDCD6IP, EXOSC3, PACSIN2, UGCG, UQCC2, NECAP2, ZDHHC7, SOD2, RAC2, HSF1, ITM2C, HIVEP2, ELMO1, RERE, CA14, EGR1, NOA1, FBRS, ORMDL2, STAT6, RAB10, RANBP9, RUBCNL, TRAPPC6B,
RPS15A, AFG2A, TMEM184B, HLA-DMB, NOB1, SLC39A11, TYW5, EIF1B, ZNF616, MYC, AFTPH, GPATCH2, AKIP1, SLC2A1, CD7, SLC12A7, RPL23A, REEP3, C1orf198, EDF1, CLK2, FBXO9, PRF1, MZB1, BIN2,
UBP1, UBE2D3, NCAPD2, GYS1, CLEC4F, CNBP, CHD4, BCLAF1, DEK, NAPA, GCN1, RTKN, CD151, ATP6V1G1, ZMYND8, PRPF8, DNAI3, NUP85, AVPI1, THEMIS, CDC42EP4, PSMD14, RFC5, WIPF2, PTDSS1,
SLC1A5, WDR45B, SGSM2, HNRNPM, LYSMD1, TRAPPC14, PAG1, UBA2, ATP2B4, SDR39U1, DDAH2, ZNF629, ELOVL5, NRP1, TAGLN, PHKA2, SLC35E2B, AMT, EMC7, ANAPC15, RRM2, CD14, FHIT, GLMP, PSMA2,
EML4, LIME1, ATP8B4, RBM28, PLSCR3, SLC35F6, RPL36, TNS3, LARP1B, FAM170A, C1orf52, SLC41A3, NONO, SSR2, BLVRB, LILRA4, CDCA7L, ACSL5, FOXJ2, STAB2, ELOVL1, CS, TCF3, SNX22, CFAP298,
SPTBN1, ATP6V0D1, ARFGAP3, RIMS1, IDH2, LSM6, KIAA1958, SF3B2, KRT15, HNRNPL, UHMK1, ZDHHC5, ADGRG1, RRS1, UGP2, PLEKHG6, MYO1F, ALAD, LIG1, RNF114, EIF3M, TMEM165, CPSF3, CCT8, STRN4,
GUCA2A, CAT, BBS1, RPL37, POLE3, PAXBP1, PYCARD, EDRF1, FBXL3, PAPSS1, CTDSP2, THOC7, CPSF6, TMEM203, SUGCT, SCD, ADAM10, NCBP1, ALS2CL, SAT1, RCHY1, ANKRD13D, ABCA5, CCL25, NDUFB9,
CSTA, MICAL1, CYP1B1, LARS1, MPPED1, NEDD1, SPAG17, RSPH10B, STAG3, RPL17-C18orf32, ITGB1, TMA7, IL17RE, C8orf33, HERC4, VMP1, HLA-E, DLGAP5, LMTK1, JADE1, TSC22D4, CDK2, DERL1, FCGRT, PLS3,
TMPRSS11A, CDCA3, RPL7A, VDAC1, SPINT2, GORASP1, DFFA, SNRPA, ZIM3, ZSWIM5, STK25, PNMA8A, ABCA7, TMEM59, SMARCE1, TFPT, VKORC1, GGACT, ARHGAP42, NCKAP1L, BCL2L11, TJAP1, MEST, IER5, LAMTOR1,
KLF4, SRM, NUDCD1, MARCHF8, AZGP1, SP8, SYMPK, ATG9A, SLTM, UBE2B, PFN1, YBX3, RPA2, ZNF300, PIP, MSL1, SYT14, ALG5, EXOC4, ALDH3A2, RBM14, MTMR4, NKIRAS2, IRF8, RPL24,
CCL14, NANS, EPB41L5, RAD51AP1, PRPF6, RSRC2, CD37, CBFB, CLIC4, BRI3, MCCD1, AAMP, GLO1, STAT3, ARGLU1, PERP, CCNB1, TXNDC17, TRPC4AP, TCF20, XPC, SLC66A2, SCN1B, PARL, AGXT2,
ARHGAP30, GTF2I, TMUB1, DCPS, EIF3I, GUK1, EPHB3, NDE1, PEX5, MRPL45, TUBA1A, SBNO1, NDUFA13, PPM1K, NET1, WDR6, GID8, FDFT1, MRFAP1, DDT, ATP1A1, ACAT2, EIF3F, RAB18, SLC25A38,
SEMA4A, KATNIP, PRMT9, HSPD1, CCDC8, STMN3, SERP1, CAPNS1, HNRNPA3, NOL12, DSTN, ARHGDIA, PIGV, METTL9, PHC1, ZBTB17, ZFAND3, VPS36, MDH2, RNF167, POU6F2, PRKAG1, DGCR6, ATPAF1, LRRC8D,
TRUB1, MUC3A, CXCR4, DMTN, MEX3C, UBAC1, STOM, SDHC, SHISA4, PSMB9, BRWD3, NHP2, RNF138, TRAM1, COX8A, SGSM3, SLC25A18, PLCD3, REV1, KIAA0232, IGFBP6, HSPA1B, AZIN1, SLC40A1, FAHD2B,
HLA-DPB1, MRPL3, ZNF579, ARMCX3, AKR1A1, FBXO28, BCL11A, RBP4, POMP, LRP10, UCP2, MACF1, WDR48, ATXN2L, GUSB, GTSE1, ZNF354C, MFSD1, CTSB, ZBTB4, SDHD, JCAD, BIRC2, RPL14, TRAK1,
ILKAP, UBR3, RIPOR1, BUD31, MED13, PHF5A, DCP2, PURA, REXO2, SIT1, FASN, YTHDF1, IRAG2, MCTS1, CCM2, CHD2, PRPSAP2, PLXND1, DENND2D, GSTP1, DDX21, RPIA, C12orf76, NOM1, TOP2A,
LVRN, HMGB1, UQCRC1, NDST2, FCMR, RFX5, IFI30, ESD, RBM12, DRC4, CASP2, LMBR1L, EDEM1, ALK, H2BC8, CPT1B, ICAM1, SLC38A2, G6PD, HORMAD1, NRDC, GNA14, DESI2, H2AC21, PCBP2,
VTI1A, DDX39A, TRMT61A, ANKRD49, TTK, NCAPG2, CRIP1, PTPN2, ZNF75A, TLK2, ZEB1, CIAPIN1, SSRP1, MIDN, SPCS2, SLC7A1, NPIPB3, NUDT21, MED16, HRNR, SERBP1, DAZAP1, CCDC69, DTX4, VAV1,
CAMKK2, CCDC148, S100A11, GALT, CSTF2, SULT4A1, STEAP3, MYH14, RPL28, AKR1B1, ARCN1, TCF12, OR10G7, SCAND3, HS3ST2, MGAT1, MLX, TSC2, ADSL, SCAF1, MPST, SS18, INTS1, AP3M1, GET1,
ILF3, PRPS1, DERL2, SYF2, IL21R, SATB1, PTGR1, GMPS, FBXL7, ATP2A3, RAB20, TBC1D1, TERF2, NDRG3, CTSC, TESK2, EPM2AIP1, PFKL, PTPN1, AGPAT3, HNRNPK, ARSK, TRIM5, LIPA, RUSC2,
SH3BGRL, LCP1, DCAF6, GDI2, SLC35D1, DHFR, RPS10, NCLN, GNPAT, ARHGAP17, GNAI3, VDAC2, NSRP1, EFCAB13, CTSS, YME1L1, BSDC1, RAD23B, ANXA7, MDK, NDUFS7, GFI1, CDC23, HINT1, CD1D,
ATP6V1F, GLG1, TMEM97, ERH, GLUD2, PIAS3, NFATC3, PRR11, CERKL, RBM26, MIIP, EFTUD2, EIF3B, SNRPB2, SHMT2, CCT7, USP48, CFAP58, AIFM1, NUTM2F, PPIF, POLR2J3, FBXW9, DHX38, FNTA,
MTCH2, ACAP1, DYNLT1, CALM3, PIP4K2C, HCLS1, PPP1R15B, ENTREP3, MRPS25, RBM33, SUCO, SUGT1, COPS6, RPL26, MAT2B, CYGB, DLD, LUZP1, CADM3, TMEM59L, TCF4, DEFA3, LRRC58, PDGFC, LCMT1,
DHX15, APOO, PIP5K1A, RAD54L, MYLK, VEZF1, TOLLIP, CRMP1, AC115618, MAPK1, C1orf87, TSC1, CKAP5, NPPA, ARFGAP2, EOMES, MKNK1, MRPL53, PRNP, JAM3, SYT4, RPL8, SEPTIN2, ZNF511, WBP11,
TAGAP, AMPD2, TSN, ANKRD24, NME7, SLC26A7, CCNI, SKAP2, TSPYL4, TAF6, HDAC2, COX4I1, RHEB, PGAP2, COX7A1, TERF2IP, LAPTM4A, KDM5D, XPO5, ZNF385A, BPHL, DCXR, ARHGEF1, BTBD6, PCBP1,
HNRNPA2B1, SAR1A, FGFR1, FOXJ3, APBB3, CCT6A, 61E3, RYBP, FARSA, FEM1C, DPM1, PAM, RNF13, ZBTB44, LMBRD1, P2RX5, ADPGK, PSMA5, XRCC6, PATJ, SPPL2A, ARPP19, PARP1, CARS1, NDUFB11,
ZDHHC19, REC114, PHB1, HLA-DMA, CRY2, KDM4A, MPI, DUSP6, FXYD3, RRM1, UBE2C, LZTR1, CD74, GPBP1L1, UROD, CHMP1A, CLSTN1, NPR1, DDB1, CAPZA1, UBE3D, IGFLR1, EIF4H, C1QTNF6, NCK2,
AUP1, GPX3, ARHGEF6, RPS17, CAPN2, CHIC2, NAXD, GRTP1, TXNDC15, DDX19B, ZNF554, ASAH1, MIPOL1, HLA-DQB1, PNPO, RPS19, ZNF605, PPP2CB, CHUK, IQGAP1, LOXL3, MXI1, GSK3A, LARP1, KCTD5,
CD2, CSTPP1, PXMP2, RYK, TOP3A, PANK4, PPP6R3, ST13, SEPTIN9, LHX8, GPN1, VPS51, BBLN, LSM7, MCL1, TFRC, FTSJ3, REPIN1, HKDC1, MRPL52, CTNS, CCDC90B, CSNK2B, MRPS10, MTFR1,
TAX1BP1, BGN, SMIM29, PSMC4, E7EQL1, CD99L2, MKRN2, TOP1, MAP1LC3B2, SF3B5, H1-10, PTCD3, BZW2, EIF2AK1, ALAS1, NT5C3B, MRPL41, AHNAK, OTUB1, VPS16, POLR2K, FMN1, SRRM2, PPIL2, SHKBP1,
PYGO1, HMOX2, GJA1, RAB4B, CCER1, HNRNPD, CTBP2, TMEM254, KIAA0319L, CDK4, IFI6, H2BC26, CXXC1, TIAM1, TMX1, XPO1, MED15, NOTCH1, LRRFIP1, BTN3A2, VPS26B, GALNT2, RPL19, ATP5F1E, KRTAP4-2,
GTF3C5, SH3GLB1, PITPNM1, H2AX, DERA, WNT3A, RREB1, HSPB1, DDRGK1, MIGA2, KCNN4, F8A1, DAZAP2, ZCRB1, CNPPD1, PEX19, ABCB8, PFKM, KDM5A, MRPL9, POLDIP3, LUC7L2, COXFA4, ANXA4, RPL36AL,
SEC61G, ACAP2, TMEM106C, SERHL2, PLSCR1, METTL14, IRF3, CYB561D1, ARK2C, STOML2, NOL6, MRPL23, RBFOX2, ATP5MJ, RAB11FIP5, EVI2A, CD83, SLC17A8, HDLBP, FBXL14, GBP3, SLC71A2, BEND5, DARS1, CFAP36,
FKBP2, OTUD6B, TOX2, CMTR1, RPS4X, QDPR, EIF3K, MAP1LC3B, TBK1, RUSC1, SUPT16H, CTDSP1, CPNE1, TGIF1, S100A5, IL7R, IGF2R, RAB11A, CD59, IPO4, ACSBG1, CYB5A, CKS2, YPEL1, SURF4,
HSPB8, PDHA1, ZYX, DUSP14, ELF4, RFPL4A, ROMO1, MICOS13, ALDH9A1, LGALS8, TRIM37, HECTD1, RAB5C, PSMD8, APOBEC3G, BCL2L12, LCN2, BABAM1, C1QC, TRIM14, FRA10AC1, FOLR2, RBBP7, PDXDC1, SMARCC1,
NXF1, CROT, CSE1L, PLCG1, NUCLEOLIN, SUPV3L1, NDUFB8, EAPP, TUSC2, PRICKLE1, DGAT2L6, SOX4, OCA2, IGSF5, ATXN7, SUPT7L, PRRT3, MON1B, AATF, ANKRD10, H1-8, QSOX1, CNPY3, HDAC7, FYRD1,
U2AF2, ABCA8, DRAP1, PPP3CB, TNKS, TSPAN3, REC8, RPUSD3, IL17RA, CEP57, EPB41L2, RABL3, CAPN1, SEC24C, HSD17B11, GALNT11, MEAF6, SPNS1, MBTPS1, TBKBP1, PLCXD1, PABPC1, MPP1, POC1B, XAGE2,
SEC31A, SNAPIN, HMGN2, DPM3, BCL7B, SEPTIN7, CDK2AP2, ABHD17B, ASB8, DACH1, SH2B3, CLIC1, FBXL12, SRP19, EIF2B1, DEUP1, KLC1, NDUFAB1, TMEM9B, DPT, PPP2R5A, HBA2, NSMAF, SUPT20H, PDPN,
RNASEH2C, KIF2C, SLC24A4, BRD7, GOSR1, CDCA5, PCID2, DENND5A, VPS45, DDHD1, RSRP1, BCAP31, NFKB2, C15orf61, ADRM1, CENPU, TATDN1, PQBP1, SCAMP3, TAP1, SLC25A6, ARHGEF4, ANP32B, FCHO1, YEATS2,
C7, GH2, FSCN1, ABCC1, ANKRD16, PRAF2, NIPAL1, TIGD5, ZFP36L2, LAIR1, CDC42SE1, RXRA, TBCA, LYG1, ARL3, VIM, PBXIP1, SLC5A3, WRAP53, GAR1, ST6GALNAC6, RAF1, SEC11C, FADS2, CLTA,
SIDT2, SBF1, UBE2Z, SERPINH1, CHRDL1, EVPL, RHOH, SERF1A, MACROD1, SRSF7, CHI3L2, PHPT1, DDX55, TNKS2, RPL27A, BRD4, ERGIC1, ACKR3, IL16, NELFE, EFEMP1, TXNL4B, ASCL1, HTATSF1, SLIRP,
C1orf122, SNHG32, MRC2, INTS3, FKBP15, BCL7C, HMX3, CUX1, AGO2, RNF5, H3-3A, SLF1, APBB1IP, FAM162B, UQCRQ, PSMD7, WSB2, CHD1, BOK, RPL21, RCN1, SARAF, RNF38, USP1, NR3C1,
PARP4, SRP68, RPS6, KDM2A, PPIL3, ELOC, MTARC1, MAP1S, SYNPO, RPL4, AKT2, IDH3B, BOC, ADCY5, SCRN3, UBAP2L, CYP2U1, OR5T3, IQCC, TMEM143, SLC35A4, RAPGEF3, SNRPD2, ACADS, CENPK,
UTP18, CELF4, MIA3, TPRN, RPS16, IMMP2L, IL2RG, UBL7, TMEM248, ARHGEF2, SCAF8, GLOD4, ABRACL, BUB1B, AMD1, PI3, PSME1, TBC1D10C, RSAD1, AP3B1, CARMIL2, IKBKB, PTPN18, HCFC1R1, RETSAT,
ERP29, BRD8, TOB2, MIF, WDR82, BCKDHA, TFE3, LPL, LBR, ARL5A, HSD17B12, TBC1D9B, IFFO1, HMCES
